# 19395651-TableS3b

Organism: Homo sapiens
Source: Harmonizome dataset GeneSigDB Published Gene Signatures
Set type: PubMedID
Association: gene-PubMedID associations by PubMedID of publication reporting gene signature
Measurement: association by data aggregation

Genes (35):
- ALDOC (aldolase, fructose-bisphosphate C)
- ANKS1B (ankyrin repeat and sterile alpha motif domain containing 1B)
- ANXA11 (annexin A11)
- AQP1 (aquaporin 1 (Colton blood group))
- ARHGAP24 (Rho GTPase activating protein 24)
- CA6 (carbonic anhydrase 6)
- CHI3L1 (chitinase 3 like 1)
- CLCA2 (chloride channel accessory 2)
- COL9A1 (collagen type IX alpha 1 chain)
- CTNND2 (catenin delta 2)
- CYP1B1 (cytochrome P450 family 1 subfamily B member 1)
- DDR2 (discoidin domain receptor tyrosine kinase 2)
- ENO3 (enolase 3)
- FGF13 (fibroblast growth factor 13)
- GSTA4 (glutathione S-transferase alpha 4)
- GVINP1 (GTPase, very large interferon inducible pseudogene 1)
- KHDRBS3 (KH RNA binding domain containing, signal transduction associated 3)
- LBP (lipopolysaccharide binding protein)
- LCN2 (lipocalin 2)
- MAL (mal, T cell differentiation protein (MAL blood group))
- MMP19 (matrix metallopeptidase 19)
- MYBPC2 (myosin binding protein C2)
- MYLK (myosin light chain kinase)
- NKX1-2 (NK1 homeobox 2)
- PLA1A (phospholipase A1 member A)
- PLEKHB1 (pleckstrin homology domain containing B1)
- PTGS1 (prostaglandin-endoperoxide synthase 1)
- RTN1 (reticulon 1)
- SLPI (secretory leukocyte peptidase inhibitor)
- STARD8 (StAR related lipid transfer domain containing 8)
- TFAP2C (transcription factor AP-2 gamma)
- THOC1 (THO complex subunit 1)
- TMEM40 (transmembrane protein 40)
- TNNC1 (troponin C1, slow skeletal and cardiac type)
- TPH2 (tryptophan hydroxylase 2)

Study: PMID:19395651
Link: http://genesigdb.org/genesigdb/signaturedetail.jsp?signatureId=19395651-TableS3b
